cataract 12 multiple types
Mus musculus, Alliance of Genome Resources disease annotations

A cataract that has material basis in heterozygous mutation in the gene encoding beaded filament structural protein-2 (BFSP2) on chromosome 3q22.

Identifier: DOID:0110239
Synonyms: autosomal dominant cataract, multiple types 1; BFSP2-RELATED CONDITION; CTRCT12
Parent terms: is a autosomal dominant disease; is a cataract
Evidence codes: IEA electronic annotation

Associated genes (1):
- Bfsp2 (beaded filament structural protein 2, phakinin): implicated via orthology, IEA based on BFSP2 (Hsa)
